Organism: Homo sapiens
Source: Enrichr library PhenGenI Association 2021
Set type: genes mapped to variants associated with a trait
Resource: https://www.ncbi.nlm.nih.gov/gap/phegeni

Genes (21):
ACE ACSM2B ACY3 ALDH3B2 KLKB1 LOC100507053 NAT8 PKD2L1 SIAE SLC6A13 THEM4 TREH UGT1A1 UGT1A10 UGT1A3 UGT1A4 UGT1A5 UGT1A6 UGT1A7 UGT1A8 UGT1A9

Set: Metabolome
